Organism: Mus musculus
Source: miEAA, miRWalk GO mature

microRNAs (8):
mmu-let-7b-5p mmu-miR-145a-5p mmu-miR-15a-5p mmu-miR-1a-3p mmu-miR-340-5p mmu-miR-362-5p mmu-miR-7b-5p mmu-miR-9-5p

microRNA set: GO0014067 negative regulation of phosphatidylinositol 3 kinase cascade
